THALIDOMIDE
Homo sapiens, Probes & Drugs

Targets (14):
- PTGS1 (prostaglandin-endoperoxide synthase 1): biochemical pActivity 6.43
- MGR_0879: biochemical pActivity 5.11
- IKZF3 (IKAROS family zinc finger 3): cellular pActivity 6.39
- RBX1 (ring-box 1): inhibitor; drug target
- ORM2 (orosomucoid 2): binding agent
- DDB1 (damage specific DNA binding protein 1): biochemical pActivity 6.25; cellular pActivity 7.44
- CRBN (cereblon): biochemical pActivity 6.25; cellular pActivity 7.44
- ORM1 (orosomucoid 1): binding agent
- CUL4A (cullin 4A): inhibitor; drug target
- ALDH1A1 (aldehyde dehydrogenase 1 family member A1): biochemical pActivity 4.4
- PTGS2 (prostaglandin-endoperoxide synthase 2): biochemical pActivity 6.3
- CHRM2 (cholinergic receptor muscarinic 2): biochemical pActivity 4.83
- OPRM1 (opioid receptor mu 1): biochemical pActivity 6.69
- TNF (tumor necrosis factor): inhibitor
